# mitochondrial outer membrane permeabilization involved in programmed cell death

Organism: Canis lupus familiaris
Source: Gene Ontology annotations
Aspect: biological process
Evidence codes: IEA electronic annotation

The process by which the mitochondrial outer membrane becomes permeable to the passing of proteins and other molecules from the intermembrane space to the cytosol as part of a programmed cell death process.

Genes annotated directly (2):
- PPIF (peptidylprolyl isomerase F): involved in, IEA
- SPG7 (SPG7 matrix AAA peptidase subunit, paraplegin): involved in, IEA

Further genes annotated to more specific terms (7):
ATF2 A0A8I3MHY8 A0A8I3PVH6 STPG1 BLOC1S2 BNIP3L BNIP3

Identifier: GO:1902686
Synonyms: mitochondrial outer membrane permeabilization during programmed cell death; mitochondrion outer membrane permeabilization involved in programmed cell death; positive regulation of mitochondrial membrane permeability involved in PCD; positive regulation of mitochondrial membrane permeability involved in programmed cell death; positive regulation of transport across mitochondrial membrane involved in PCD; positive regulation of transport across mitochondrial membrane involved in programmed cell death
Parent terms: is a positive regulation of mitochondrial membrane permeability; part of programmed cell death
Child terms with annotated genes: positive regulation of mitochondrial membrane permeability involved in apoptotic process (7)
